# CEBPE (CCAAT enhancer binding protein epsilon)

Organism: Homo sapiens
Source: ChEA3, ARCHS4 co-expression library
Content: the 300 genes whose expression follows the factor's most closely across public RNA-seq samples

Co-expressed genes (300):
NUTM1, RAB44, DDX11, PRAM1, CAPN15, KMT2B, NCF4, PGLYRP1, SPI1, NCF1C, KMT2D, NCF1B, GRK2, RNASE2, MYO1F, CCR3, POLE, PRG2, MPO, ABCD1P5, WAS, BPI, PRKACG, PTX4, CBX3P9,
DOK3, IRS4, ARRB2, GRK6, NADK, FGF6, CFP, NCF1, ADGRG3, NFAM1, CCDC88B, B3GNT8, GMIP, PADI4, CORO1A, TYK2, RPS6KA1, PLCB2, MTA1, CEACAM3, ATG16L2, ICAM3, RRM2P2, GFI1, PRKCD,
WDR90, FANCA, FMNL1, FTH1P23, ARAP1, DEFA4, NBEAL2, CYBA, EFHD2, VASP, ABTB1, RNASE3, ZDHHC18, FES, FGR, SIGLEC5, HCK, EME2, FTH1P10, HDAC10, SH3BP1, CXCR1, GPSM3, OR10J3, PIK3CD,
PARVG, DEFA3, MSRB1, RAC2, RASGRP4, SYK, SHKBP1, IL17RA, ARHGAP4, RARA, LRRC25, ITGB2, TESC, TCIRG1, RASGRP2, PTPN6, OSCAR, UNC13D, ADGRE3, AMH, NTNG2, TNFRSF10C, SIRPB1, SLC19A1, LILRA2,
FAM157A, FPR1, DEFA1, AP5B1, MNDA, LSP1, NCF2, SF3A2, POLR2J3, ZBTB7B, RIN3, FRAT1, MMP25, ADAM8, KCNAB2, RETN, PTENP1, SPN, CXCR2, MAZ, MAN2B1, SRGN, XRCC3, LILRB3, DENND3,
FRAT2, RGS19, R3HDM4, CSK, HK3, CSF3R, SIRPB2, ARHGAP30, PROK2, FAM78A, TGFB1, XPO6, ATP5MC1P3, AZU1, LRCH4, HRH2, ANAPC2, GNAI2, ALOX5, ARHGAP45, GLT1D1, DEFA1B, STK11, DDX12P, FPR2,
SIPA1, CYTH4, P2RY13, ADGRE5, ZYX, PPP6R1, HMGA1P3, C5AR1, PTCHD3, ANKRD13D, RPL6P27, SECTM1, ARHGEF2, MAP3K3, OAZ1, RASSF2, ABCA7, DPEP2, STXBP2, P2RY2, RPL38, ELF4, EPX, PHOSPHO1, MBOAT7,
IMPDH1, LYL1, MOB3A, TYROBP, FLOT2, FGD3, PPP1R18, IL22RA2, HLA-C, MAPK12, PYGL, NLRC4, DYSF, PRTN3, DNM2, IL6R, DAZAP1, MCM5, SLC12A9, S1PR4, PBX2, SIGLEC14, DHH, RHOG, S100A9,
PTAFR, HLA-B, H2AX, COX5AP2, TLR8, NDOR1, FGF21, HCLS1, HOXD10, FFAR2, PILRA, STAT6, LST1, CSNK1G2, MED25, DNAH17, NUP210, CRTC2, LFNG, FCGR3B, SERPINB10, DOCK2, OXER1, TRPM2, LILRA6,
CD300LB, DHX34, CMTM1, SMAP2, PKN1, LTB4R, ARHGAP27, ARHGEF1, BTK, LILRA5, CNOT3, ATP2A3, MOS, SAP25, FUT4, DBNL, CBX3P4, HLA-A, EVI2B, OGFR, CHTF18, GIGYF1, RGS14, TLR6, CD300LF,
PIK3CG, PMS2, TNFRSF1B, TMEM259, IFITM2, THEMIS2, ZNF467, PTK2B, SPEN, TLE3, CLEC12A, LILRB2, PSTPIP1, POLD1, NRROS, PLEKHO2, XAB2, AKNA, TRRAP, LPCAT2, STAT5B, ITGAM, LGALS9, CEBPA, S100A8,
HCG27, KDM5C, LCP1, MYO1G, VNN2, GCA, TICRR, JAML, YPEL3, CARD9, TNFRSF1A, CCDC57, PSD4, SOWAHD, SBNO2, MCEMP1, TLX1, MAPK14, AKT2, LIMD2, MYO9B, FCN1, STK10, EHBP1L1, PPP1R9B
